Organism: Homo sapiens
Source: Gene Ontology annotations
Aspect: biological process
Evidence codes: IBA biological aspect of ancestor; IDA direct assay; IEA electronic annotation; IMP mutant phenotype; ISS sequence or structural similarity

Genes annotated directly (6):
- ACACB: involved in, IDA PMID:20952656
- HMGCS2 (3-hydroxy-3-methylglutaryl-CoA synthase 2): involved in, IMP PMID:23751782; IEA; IBA
- ACOT12 (acyl-CoA thioesterase 12): involved in, IBA
- ACACA: involved in, ISS; IEA
- FASN (fatty acid synthase): involved in, IEA
- HMGCS1 (3-hydroxy-3-methylglutaryl-CoA synthase 1): involved in, IEA; IBA

Further genes annotated to more specific terms (20):
NUDT8 ACSS2 DIP2A PPCS MLYCD ACLY NME1 DLD PDHA1 ACAT1 PMVK DLAT PDHB MVK PDHX PDHA2 ACSS1 MVD HMGCR NUDT7

GO term: acetyl-CoA metabolic process
The chemical reactions and pathways involving acetyl-CoA, a derivative of coenzyme A in which the sulfhydryl group is acetylated; it is a metabolite derived from several pathways (e.g. glycolysis, fatty acid oxidation, amino-acid catabolism) and is further metabolized by the tricarboxylic acid cycle. It is a key intermediate in lipid and terpenoid biosynthesis.
Identifier: GO:0006084
Synonyms: acetyl coenzyme A metabolic process; acetyl coenzyme A metabolism; acetyl-CoA metabolism
Parent terms: is a acyl-CoA metabolic process
Child terms with annotated genes: acetyl-CoA biosynthetic process (13); isopentenyl diphosphate biosynthetic process, mevalonate pathway (5); acetyl-CoA catabolic process (4)
